Organism: Homo sapiens
Source: Harmonizome dataset PFOCR Pathway Figure Associations 2024
Set type: pathway
Association: protein-pathway associations extracted from figures in published literature
Measurement: association by literature curation

Genes (7):
AVP, BDNF, CORT, CRH, GRP, NMB, TNF

Gene set: PMC2612083__F1
Cascading effects of stressors and inflammatory immune system activation: implications for major depressive disorder (Pathway Figure Optical Character Recognition, )
Study: PMC2612083
Link: https://pfocr.wikipathways.org/figures/PMC2612083__F1.html
